Organism: Homo sapiens
Source: Harmonizome dataset GeneRIF Biological Term Annotations
Set type: biological term
Association: gene-biological term associations from literature-supported statements describing functions of genes
Measurement: association by literature curation

Genes (10):
- CASP2 (caspase 2)
- NTN1 (netrin 1)
- BUB3 (BUB3 mitotic checkpoint protein)
- BAX (BCL2 associated X, apoptosis regulator)
- DCC (DCC netrin 1 receptor)
- TP53 (tumor protein p53)
- BUB1 (BUB1 mitotic checkpoint serine/threonine kinase)
- TP73 (tumor protein p73)
- MDM2 (MDM2 proto-oncogene)
- HSPA1A (heat shock protein family A (Hsp70) member 1A)

Gene set: tap73alpha
